GO term: UTP binding
Species: Rattus norvegicus
Database: Gene Ontology annotations
Description: Binding to UTP, uridine 5'-triphosphate.
Identifier: GO:0002134
Parent terms: is a pyrimidine ribonucleotide binding; is a anion binding
Aspect: molecular function
Evidence codes: IDA direct assay; IEA electronic annotation; ISO sequence orthology

Genes annotated directly (3):
- Hsp90aa1 (heat shock protein 90 alpha family class A member 1): enables, IDA PMID:12755697; IEA
- Hsp90ab1 (heat shock protein 90 alpha family class B member 1): enables, IDA PMID:12755697; IEA
- Mtpap (mitochondrial poly(A) polymerase): enables, IEA; ISO
